trophoblastic neoplasm
Xenopus laevis, Alliance of Genome Resources disease annotations

A germ cell and embryonal cancer that derives from trophoblastic tissue.

Identifier: DOID:4085
Synonyms: Trophoblast Cancer; trophoblast cancers; Trophoblastic Cancer; Trophoblastic Cancers; trophoblastic neoplasms; Trophoblastic Tumor
Parent terms: is a germ cell and embryonal cancer; is a Germ Cell and Embryonal Neoplasms; is a Neoplastic Pregnancy Complications
Child terms with annotated genes: gestational trophoblastic neoplasm (9); choriocarcinoma (13)
Evidence codes: IEA electronic annotation

Associated genes (1):
- kiss1.S (kisspeptin S homeolog): marker via orthology, IEA based on KISS1 (Hsa)

Further genes annotated to more specific terms (21):
cga.L pdgfb.L gpc3.L timp3.L mmp2.S pdgfb.S timp3.S fgf8.S pdgfrb.S mei1.L eftud2.S igf2.L cga.S insr.S eftud2.L insr.L mlh1.S gpc3.S msh2.L igf2.S fgf8.L
